# Congenital microcephaly

Organism: Homo sapiens
Source: Enrichr library DisGeNET
Set type: genes associated with a disease
Resource: https://www.disgenet.org

Genes (10):
- ASNS (asparagine synthetase (glutamine-hydrolyzing))
- TUBA1A (tubulin alpha 1a)
- VAC14 (VAC14 component of PIKFYVE complex)
- PHGDH (phosphoglycerate dehydrogenase)
- NLRP2 (NLR family pyrin domain containing 2)
- NBN (nibrin)
- FIG4 (FIG4 phosphoinositide 5-phosphatase)
- FRMD4A (FERM domain containing 4A)
- ASPM (assembly factor for spindle microtubules)
- RBBP8 (RB binding protein 8, endonuclease)
